Mafg
Mus musculus (genes given as human orthologs), Harmonizome dataset JASPAR Predicted Mouse Transcription Factor Targets 2025

v-maf avian musculoaponeurotic fibrosarcoma oncogene homolog G. Globin gene expression is regulated through nuclear factor erythroid-2 (NFE2) elements located in enhancer-like locus control regions positioned many kb upstream of alpha- and beta-gene clusters (summarized by Blank et al., 1997 [PubMed 9166829]). NFE2 DNA-binding activity consists of a heterodimer containing a ubiquitous small Maf protein (MafF, MIM 604877; MafG; or MafK, MIM 600197) and the tissue-restricted protein p45 NFE2 (MIM 601490). Both subunits are members of the activator protein-1-like superfamily of basic leucine zipper (bZIP) proteins (see MIM 165160).[supplied by OMIM, Mar 2010] (NCBI Entrez Gene Database, 4097)

Link: https://ncbi.nlm.nih.gov/gene/17134
Set type: transcription factor
Association: target gene-transcription factor associations predicted using known transcription factor binding site motifs
Measurement: association by computational motif search

Genes (2500):
PRAMEF7, KRTAP4-5, SPIN2B, VN1R5, DEFA6, PRL, ZNF34, SSX4B, SYCP3, CLDN34, ZNF429, IFNA7, MRGPRX1, OR5P2, LOC107987479, SERPINA3, FAM9B, SLC22A9, KLK1, OR4C15, GZMB, CSTA, TRIM5, OR5B3, GBP6,
MAGEA10, SPOP, RBMY1D, TCL1B, MSANTD5, CELA3A, H2BC13, SERPINA1, KRTAP10-11, OR8K3, OR8G5, LILRB5, H2AL3, STS, SEC14L3, KRTAP4-3, OR10A3, ZNF845, CYP3A5, TAS2R14, PZP, ZNF233, DDX59-AS1, NLRP4, FBXW12,
CLCN4, HAVCR1, ACOT1, OAS1, APOL3, ALYREF, MAGEB6, OR2AG2, GSDMA, BCL2A1, SPCS3, S100A9, AADACL4, MNDA, RNASE3, SERPINB9, OR6B3, RTL8C, GSTM1, RDH16, OR2T5, DYNLT1, CD1D, OR7G1, OAS3,
SLC25A37, HOOK3, FPR2, NLGN4Y, OR14C36, ORM2, TRMU, TNFRSF10D, ERVFRD-1, LY6S, TPCN1, GSDMC, SLFN12L, CD200R1, AOC1, MLXIPL, HSD3B1, AKAP17A, SLCO1A2, OR4A16, PCDHB5, OR10A2, KLRC1, CCL21, H2AB2,
DNMT3B, OR2AJ1, CWC22, POTEA, ENTPD4, CCL27, GBP2, DRC10, H2AC4, KRTAP13-3, TEX19, SULT2A1, CHIA, OR4B1, ASDURF, OR10G3, RNF26, BLNK, CES2, METAP1, PPY, SLFN11, CYP4F8, ANO7, MAGEB2,
OR7E24, SPAM1, SERPINB3, CYP4F12, NT5DC3, ZNF724, CTAG1B, OR7A17, OR4X2, PNKD, UGT1A7, ANXA4, NLRP1, DTD1, DDX56, OXCT2, C4A, ZNF780A, OR52D1, ST6GALNAC6, ERH, OR10H2, CYP4F2, OR10AG1, SERPINB6,
SCO2, ACAD10, CLEC4C, PVALB, EIF1AY, TAS2R10, OR2A1, KLRB1, LRRC3B, UBL4B, CD300LF, OBP2B, MCUB, XRN2, CXCL10, INSL5, ZNF226, FZR1, YIF1A, MMP1, UNC93A, PEPD, PDZD7, IFT70B, KRTAP4-12,
SAMTOR, CABP4, CXCR5, RSBN1L, IL4R, SGK3, PRPS1L1, ACAA1, CYP8B1, MEMO1, EPOR, ALDH1A1, SERPINB1, ALPK3, HHATL, SOAT2, NANOS2, PCBD2, PFN3, OR10G9, CES1, ADGRG1, MPEG1, GMNN, ACKR2,
GLRX, NALCN, SLC48A1, HBA2, CD209, PTPRH, MOCOS, AK1, CLEC2D, LY6G6F, PIKFYVE, DCAF12L2, ATG101, TMC6, TMC8, NKIRAS1, SPMAP2, RPL15, OR7G2, ISOC2, ITIH6, APOC4, MRPL13, ODAD4, DEUP1,
POLR2J3, ALDOB, AIFM2, TTR, KRT26, SENP2, BHLHE22, PRKCSH, KIAA0319, TNNI3, PTRH2, NOG, WNT8A, SYT14, FAM110A, PTP4A3, GSG1, SNCG, SPATA31H1, SPINK9, AFAP1L1, CLIP4, SIRPB1, TMEM52, CRTAC1,
RNASEH2A, NAPSA, SPINT4, MYBPH, IFIT1B, SRGAP2, FAM174B, DEGS2, PRDX5, TNFRSF1A, NOL6, WFDC8, ZNF570, ATP6V0D1, ZW10, OR2H1, AKR1B10, OR2A14, PRR5, FEM1C, EGFL7, MYO7B, CPA4, CD55, LRIG1,
PNRC1, EVI5L, CLCNKA, AMT, CRY2, SLPI, OR4F17, CRLF2, TXN2, TMCO6, TUBA1C, CDCA5, ZFPL1, KPNA2, SLC16A3, PLD3, AQP7, HBQ1, VTA1, UGT1A3, GNPDA1, SREBF1, CCT6B, BOLA2B, SLC13A3,
CCL8, SECTM1, CRYBA2, XPO6, SAC3D1, GNMT, CNIH3, THBS1, TUT1, CLEC4M, GAD2, GGT5, CCDC194, ADGRF1, CIRBP, SMIM40, TMEM54, SLC44A2, KRT33A, SRXN1, ATPAF1, CCL2, NRAS, ALOX12B, TPSB2,
CCDC62, LMBR1, GPR3, MYBPHL, MDGA1, SLC22A7, IQCK, ABCF3, STK4, MMACHC, TTC34, RETNLB, ECI1, RPS6KL1, TXNRD3, ACD, TECPR2, TRIM38, APIP, ZDHHC16, UBE2M, NXNL2, TMEM175, GAK, TMEM125,
FCGR2C, AGA-DT, ZBTB7B, TAAR8, RNF113A, BPNT1, FSCN2, CALML5, NAGK, TSC22D4, ZWINT, NCOA3, CD164L2, ENDOU, CNRIP1, VAMP5, ODAD3, NUDT11, QRSL1, EPHA6, FAM180A, C1D, FA2H, CLEC2L, MICA,
ZC3H6, FER1L6, HARS1, MYO1E, RIPPLY1, HPSE, ZFYVE9, TAF9, DPEP2, FBXO40, GPR26, PLSCR3, CCDC188, IL17F, MPZ, RNF138, COBL, NPR2, LPIN3, LONP1, MRPL16, INTU, PLA2G2E, SLC35E4, MOCS2,
PHGDH, SERPIND1, EEF1E1, LIN7A, CARD19, CSF1R, OR52B6, KIF5C, CLDN19, MRGPRD, LAMA4, ADCY4, GPAT4, SH2D1B, SLC23A1, RPL35, EIF4A3, CX3CR1, CAVIN3, PRDX2, THSD8, IRGM, COX4I2, MINDY4, SPATA17,
AK8, MVP, ENTHD1, PAGR1, ENPP7, IFIT3, SLC29A3, TRNP1, FAM181A, OR4C46, SCNN1G, SH2D7, PSMA1, BRINP2, KCNC2, OSER1, PACRG, PRKN, RNF223, POU5F1, EFNA2, RSPO2, DEFB125, CCT4, EVA1B,
HHIPL2, PERP, DCUN1D1, SPDYE21, NAALADL1, ZSWIM4, MRPL41, KCNK3, CHRNA4, ZMAT4, SLC24A4, TMC2, PTAFR, POU1F1, TAS1R1, TAGAP, FAM111A, GK, DDX3X, SLC25A22, FLVCR1, GPR19, DDX18, ATOSB, PRSS54,
TELO2, KCTD16, WDR41, STRA6, TBXA2R, KIFC1, LIMK2, NARS2, ARHGEF6, MTBP, SLC5A10, KHDC1L, CBX7, SIPA1, EHBP1, SAMD5, SLC60A2, NAT8, LGALS3, LCN2, HOOK2, SLC38A1, BEND2, SPATA45, HID1,
SLC7A7, LOC112694756, NUDT19, CSDC2, MTLN, MRPL18, ADCY8, CORIN, CCDC68, XRCC4, ERMP1, GNL2, PEDS1, ANKRD33, PKMYT1, WNT4, PLEKHA5, MMP28, SYNGAP1, REXO2, ELOVL2, CDH17, RASSF3, ZNF892, LMTK2,
BGLAP, GNA15, HLA-DQB2, RNF7, GABRG2, LOC107985101, NWD1, MIS18A, COMTD1, RPA3, UMAD1, OSBPL9, LGMN, TRAF3, HEPHL1, TBX4, NIPAL1, ERICH4, CAPN9, SLC6A4, SLC49A3, PCSK2, ACOT4, CNKSR1, SPDL1,
RNASEK, HEMGN, GMIP, OR8H3, LIM2, CCN5, DEFB132, IRF3, RSU1, ASPG, KIF1A, PCDHB16, ZKSCAN4, DDX41, CNOT12, DNAJA4, KIAA1755, GABPA, NUDT16, FOXO4, ITGB7, NAF1, SLC25A41, H4C15, PLSCR1,
PANX1, NANOS3, FRMPD3, PDPK1, NLGN2, TBC1D10C, HR, RTP1, NTN3, SFTPA2, FASLG, MIA3, HSPB7, CLCA4, PTPMT1, TPH2, POU3F3, KCNF1, TPPP3, PHLPP2, EXOC3, GPR50, ARMH4, HS1BP3, METAP2,
ATP6V1G1, LRIG3, SLC1A7, PEMT, WDR20, OR4C45, IGSF1, KRT78, YJU2B, CX3CL1, PPP1CB, BCORL1, MYO3B, TSNAX, SYNJ2BP, GID4, SELENOM, MRPL30, MTHFD1, DST, PPP1R14A, KCNH3, QSER1, TBK1, MAFG,
MRPS2, SSTR5, SMIM44, BBLN, MYL9, CPXM1, KCNG4, EXOC8, SPRTN, DPH7, TMEM37, SAMD11, ARHGAP40, PNLIPRP2, SLC15A3, CPSF3, PKD1, CDC37L1, EPX, INSYN2B, TRIM69, BPIFA1, ZNF605, SND1, PITPNM2,
MUC3B, SLC6A20, SLTM, QTMAN, SEPHS2, RNF19A, GDPD1, NODAL, SHROOM4, SEMA5A, GTF2H5, SERAC1, GPA33, HEATR3, CIMIP2A, GPR153, VPS37C, CCDC200, ATF4, DDIT4, SENP3, POMP, ANKRD37, ABCB6, SLC38A3,
SLC39A9, AUTS2, ZNF519, TMEM204, LRRC37A2, KICS2, SMIM35, PLCB4, IDI2, NMUR1, KIF21A, OLA1, EIF1, C5, ACOT9, RGSL1, ST20-MTHFS, ARHGEF16, RDH13, FAM90A19, ARRDC1, OR4C6, HAP1, GFRA4, ERN1,
OR8B12, ABHD17A, COL6A3, OVCH2, BROX, CMBL, WFDC5, ECPAS, HOXC8, WBP2, ALKBH2, GDPD3, PDZD2, CTXN3, MMAB, KEAP1, ATP1A4, SH2D3C, CAV3, TMEM275, UBE2Z, CNTN5, OR11H4, TRMT13, GYS2,
MMP19, PLPP6, H1-8, TRPM2, THRA, NFAM1, EXOSC1, LYVE1, TSLIG3A, TINAG, STX11, CCR3, CDC42SE1, ABI3, LDHC, WNT2B, METTL6, NHSL3, SH2B1, DNAI3, HSD17B2, CAVIN1, TRMT2A, RANBP1, TAFAZZIN,
ABHD12B, GSX2, ZC3HC1, INKA1, TEKT5, VAMP1, AASDH, ABCA8, NCLN, OTOL1, KCNN1, CREB3L1, TCHHL1, NAP1L2, DEFB129, RFC5, FOXD4, RIMS2, HDAC6, PAX8, OR5K2, LYRM7, ACSS1, ISCA1, TUBB,
GMEB1, OR56B4, ZNF830, OR7D4, NMS, PDGFD, GDNF, IPO4, IMPDH2, NUBP2, TNFSF13, YDJC, TRIT1, TRPM4, SLC25A33, MICAL2, P2RY6, TMEM200B, FHIP2B, CDH26, CCDC12, SLFNL1, SLC22A13, GAL3ST1, POLR3E,
RNLS, VMP1, NTRK1, FUCA2, CDK2AP1, RHPN1, TREM1, CTTN, PRR29, PRSS51, EPN3, EPHX4, CRH, ELMO3, C1QTNF2, OR52N2, SGSH, SLC26A11, GPR65, SOD3, RTN4, ATP11C, TMEM154, ARHGAP8, TDRD7,
ZNF641, DHDDS, CDK15, PDE5A, PPP1R16A, ITPKA, CACNG1, KY, KDM1B, MIDN, TEKT3, EVA1C, B3GNT5, TM6SF1, TAOK3, DNAH7, CINP, RHOT2, MFN2, CHD6, SLC25A36, EDEM2, TIMP4, DTX4, KIAA0319L,
NCDN, IL12A, CYP27B1, ADAMTS9, KRABD1, PSME2, CDC34, PLAU, CYP4X1, UCMA, SMIM20, FUT8, SLC16A8, BMPR1B, SUMF2, KRT5, PTHLH, RARS1, RTN4IP1, KCNH5, ZNF335, AMOTL1, SCG2, SEC16B, DCUN1D4,
UBB, GMFB, ASPNAT, SRI, TRIM6-TRIM34, GTPBP8, SNRPD3, NFILZ, MRC2, FKBP1B, WRN, TSC22D3, SNTB1, LGALS3BP, OVOL3, PPFIA1, MBOAT2, SCGB1D1, TEX44, MRPS18A, SH3RF2, PNOC, P2RX2, KBTBD12, ATP2A1,
CALCB, LELP1, CNNM2, NOXA1, HENMT1, DSG2, RBM8A, OAZ2, NANP, NINL, KLK9, RFXANK, KIAA1549L, TMT1A, TIMM8A, ZNF324B, ARRB2, GPR68, FLT3LG, HDAC11, NHLRC1, RPL14, PLCXD1, NT5C3B, DPCD,
EIF2B3, ARMC5, MICALL2, TCF12, FUCA1, UCP1, PCNX2, ZBTB39, COL16A1, SLC26A1, FGB, CCDC80, FAM167B, SDHAF2, SMARCA2, TIMM13, HAUS7, SPNS1, IL13, NFASC, COQ8A, LY6K, FITM2, IQCF1, REX1BD,
SPATA3, DACT3, GSTM2, KCNIP1, RIPOR2, DPP10, EIF4E, ANG, CD248, RIPK3, DMD, PRRT3, NDUFB6, LRRC26, PLEKHB2, BUD31, OTOS, EEIG2, SASS6, MUC6, MC1R, TNFSF13B, GLRX3, EMC7, RPL22,
POU3F1, SIX5, RCE1, BPIFA3, MUC4, UBE3D, LTA, MAOA, GRIP2, ADRM1, BMAL1, KANSL1, TSPAN14, SLC35D4, HMOX2, ZNF706, VPS37B, ATP8B3, UBC, PBLD, UBE2J1, OR3A1, CDH19, PIH1D1, ALDH16A1,
MDK, TRIM26, ZNF212, TCFL5, S100A8, EPHX3, PSMD9, ALOX15B, LEPROT, DLX4, MCOLN3, SLC8A2, RIN1, NNMT, COMMD4, GALNT1, FGF23, NPHS1, PDIA3, CATSPER2, VKORC1, ZFAND2A, NEFH, PSPN, SYSRN,
OR51S1, CALML3, SAFB, SAFB2, SLC6A15, ST3GAL4, EPHX2, HSP90B1, GRHPR, APLN, VARS1, SPC25, LACTB, EGFL8, PFDN1, PCED1A, VPS16, FAM89B, GAPDH, BEAN1, CROCC2, CXXC1, MAPKAPK3, CEACAM19, IL4,
GAL3ST3, FSD1L, KIAA1671, LHX3, TPM2, LZTS3, CABCOCO1, IDUA, GPX6, SLC25A42, CTSO, TAS2R1, CCDC180, KRTAP3-3, WDR49, SYVN1, EXT2, BNIP3, RAPSN, RHOBTB1, TMEM74B, FCER1A, FAM222B, EMP1, RCN3,
UBQLNL, CYB561, CRABP2, C1QTNF5, SMCO3, SMIM23, RASA2, SCGB1C2, FRK, KLHDC2, TMC5, SIK3, GRK1, GSR, DHRS7C, FAM131A, ULK2, ATP5F1D, NAA80, TMEM68, LIN9, LSP1, STX19, CLEC1A, RCBTB2,
SFI1, HERPUD1, NR1D1, MYRIP, IL12RB1, PCDH18, GABBR2, ZNF239, NHS, HELZ2, ATP6V0A2, SLC6A17, PTCHD1, GZMM, IL22RA1, STC2, ZMYND10, SMAP1, IPO11, DCPS, STXBP5L, CDR2L, GRID2IP, WNT10A, UBA2,
GLT8D1, NSUN3, HOXD11, PDHB, CPZ, CXADR, LRRC9, PPP1R2B, SDR39U1, FAM13A, GHDC, PDE4B, ACSL5, SYNDIG1L, STK24, GALNT6, SDR42E2, IRAG2, VAV3, ADAMTSL2, LGALS12, MAD1L1, SYT1, DENND6A, CEP164,
P2RX6, PYCARD, AQP6, TRMT112, PAQR8, CPNE9, ZFAND4, LYPD2, TNRC6B, ADPRS, DUSP22, PLA2G2F, ECHDC3, ELOF1, PLAAT3, ARHGAP35, SFRP4, MX1, PTPN2, TGFBI, RPL3, ABLIM3, OR10C1, ANGPTL4, SDR42E1,
GTSF1L, MORN3, HYCC1, GCDH, DHX34, MON1B, CXCR1, GCGR, FAM25G, HMCN1, SMURF1, PALS1, TRIM43B, BMX, F5, FCER1G, LDB2, MCPH1, TAFA2, MRGPRE, PPP1R3F, NOL9, EMC2, EXOSC4, TYW5,
MMP11, RIPK2, RALGAPA2, FBF1, PSTPIP2, INPP5E, NPRL3, FGF7, UCKL1, RNF157, IQGAP3, HLTF, RAET1E, PRR11, LTBP3, CAPN10, PHYKPL, RDH8, R3HDM4, NLRC3, OR4C16, MYBPC3, DCDC2C, TLE5, SPATA31F1,
CACUL1, USP6NL, TM4SF5, NNT, SNCA, TUNAR, UVRAG, AKT1, DPY19L2, MPP3, CASP1, TMEM167A, OR5AL1, TREX2, PPL, TEKT4, DIPK2A, H2BC1, SMIM47, HRNR, LIX1L, KIAA0753, KCTD17, PLXNB3, DSC3,
CLDN4, ANKRD9, AMBP, VAV1, NRN1L, FMO4, POLM, PPA1, OR4E1, WNT1, RARRES1, TSNAXIP1, RANBP10, EIF5AL1, RAB35, NDNF, MSANTD1, PLPP2, SRGN, CD59, ATP5PO, DPYSL4, NKG7, TUBB3, STYX,
DDHD1, VPS25, SLC23A3, NPB, UBR1, FAM20A, LMTK1, SCRIB, MYL7, PRDX4, CNGA3, ZNF394, EFR3B, AOC2, PRNP, LY6L, TMEM121B, RPSA, CACNA1C, PNPLA3, CMPK2, COPZ2, HMGA1, TEDDM1, OR56B2,
ADAD2, HSD3B7, CLEC12A, NEK2, CAPSL, BTBD17, BST2, SGCA, CITED2, AGTR1, RAP2A, NAV2, HERC2, MAP3K3, RHBG, EEF1A2, ELF2, MRTFB, TMF1, IDO1, ZDHHC11, DHRS1, NOP9, KDR, FREM3,
KCTD7, PCDH1, PCDHB13, DNAJB8, STIMATE, TRPT1, NUDT22, SLC2A6, OR56A4, OR5AN1, CSF3, SCAF4, GPD2, CWC25, IFI35, RTP2, SPDEF, PLAA, DESI2, SARM1, CFAP126, TMEM25, ATP1B4, PLAC1, GPX3,
MYOM1, SLC35D3, CPNE2, RBM28, KRTAP16-1, CCNE2, VWC2, HSP90AB1, PNPLA6, ANTXR2, PON2, SIPA1L1, PRR19, CAMK1G, TAS2R16, YIF1B, GREP1, PLIN3, ADSS1, HAGHL, MPP4, TMPRSS11A, ENPP5, M6PR, CC2D2A,
TFAM, APH1B, RAB11FIP1, PAPSS1, CAPNS1, PRSS41, ECI2, RBM34, ZNF25, AQP2, OR8I2, TAF15, CFAP74, TP73, PANX3, SNUPN, DISP1, EIF3J, CDC5L, ATF3, PLA2G4D, PMS1, ORMDL1, NOVA2, TTPAL,
CD302, FBXO4, C1S, PSTPIP1, BDKRB1, GALNTL6, LEFTY1, ITGB8, TEK, RSPH1, MLLT11, CC2D2B, ACSL4, SPOCK2, CPM, DOK5, ABCB8, TIMP1, NCBP2, NCBP2AS2, AOPEP, HS3ST1, FBP1, CCNG2, PDGFRB,
SEMA4C, UGT1A1, ALPP, TTYH3, PPP3CA, TMX1, FUT9, OAS2, RBP4, RPGR, CERS6, FASTK, TMEM247, GALP, ARHGAP22, DVL3, HOMER2, OBSCN, NAGS, ATXN7L2, TINCR, RASSF1, AXDND1, PNMA6F, ATP6V0A1,
CDCA7L, SENP7, PRR18, PGLYRP1, MYCBP2, NAALADL2, TCF20, LIMA1, INS, ALDOC, NOBOX, CHEK2, PAMR1, AGPAT1, PPP2R5C, RMDN3, ITGA2, KNCN, TULP1, MAN2A2, DUOX2, KAT5, CALCOCO1, RABGAP1L, WDR17,
EFR3A, KLF10, POLR1D, ZCWPW1, LITAFD, GPR162, SYBU, SLC22A6, B4GALT5, RFC4, RRP1B, COL12A1, DGKD, RPS14, MBOAT7, KCNQ4, OPTC, CILP, DNAAF11, XTBD1, KLHL33, NEB, OSCAR, RBMX, RIMBP3C,
ATP5PF, JAK2, FOXL3, GBGT1, SNIP1, BLOC1S1, NUDT17, PRSS35, PABPN1, EXOSC6, OGFOD3, HEXD, PTP4A1, FOXO3, SBDS, TOPAZ1, SYN3, CTSK, SRP54, RND2, ENC1, AQP8, KCNE3, KIF3A, ADAMTS17,
ANKRD54, HRCT1, NANOS1, TMPRSS4, FBRSL1, WDR90, BEND6, PYROXD2, FAM236B, WFS1, RAP1GAP2, MAGI3, MAVS, CERS1, ADH7, PDIA2, DNASE2, FAM32A, CASP12, ANKLE1, USP50, HELQ, MRPS18C, PXMP4, XYLT1,
TPM4, AUNIP, AGFG1, MAP3K13, ARSJ, CHST12, TAFA4, HASPIN, OR4K15, P4HA3, SDCBP2, GATAD1, MYH8, AGAP2, FXYD4, VPREB1, CLDN18, CHMP6, MIEN1, EIF6, FIS1, PA2G4, MNMIP1, HGD, UFL1,
RPS21, BCL6B, TEAD2, CDK18, ZC3H7B, PLEKHG4, BPHL, CYP19A1, TM9SF3, ZNF45, ACTN3, AKAP14, TNP2, CCR1, EIF4G2, RBM26, PSMD7, TOMM70, CCDC33, SNRPA1, LFNG, CDK19, CNTNAP2, PEG3, MYADM,
PRKCG, GPNMB, USP29, KLHL31, ILF2, PBDC1, CDIP1, RRAGA, SAP18, IL6R, NLRP3, PRR23B, PADI4, MAN2C1, CD300LB, WFIKKN2, SSTR2, ADARB1, RPL29, ACTR10, HMCES, ZFP1, CIDEC, DPM3, SCAF1,
TAF7L, KLC1, PHYHD1, CEMIP2, FNDC9, ADRB3, DAZAP2, RAB4A-AS1, TMEM45B, BAK1, GPIHBP1, LRRC14B, FANCE, CD93, CSTPP1, FZD8, APEX2, LRCOL1, PTGES, GPX2, BACE1, MGAT4B, ATG4A, ROS1, PGAM2,
SLC45A4, IL10, EHBP1L1, CCDC17, ANO1, UBAP1L, PRRG3, ATP2C2, ENO4, USP2, HNRNPL, CADM3, SMPD3, RUNX3, PLA2G10, LIX1, GPR183, CYP2R1, CXCL6, STON2, MVK, KLK6, SHBG, KDM4A, KMT2B,
MARS2, SLC25A48, GPR157, CIMIP1, WEE1, CD5, ZNF592, TUBA1B, NUP210L, PLIN4, RLN1, STPG4, KCNJ14, WDR47, NEBL, PDHX, DDX39A, OR1F1, KBTBD7, CLTB, HRH2, SFTA2, AURKAIP1, GABARAPL1, DOC2A,
CLIP3, SLC51B, HGFAC, USP38, C1QTNF1, ETNK1, NECAB1, AGXT2, MICALL1, TJP2, ALDH3B2, PIK3C2A, PHKG1, THBD, SEC23IP, CASTOR1, PROCR, HECTD2, PHLDB1, FNDC11, VTCN1, ADCK5, RARG, DPH1, BCAM,
LRRC14, RECQL4, DYNC1LI2, GALNT14, SMG5, TMEM79, OCEL1, ANXA7, OR5P3, GIMAP4, ENTPD1, TCTN3, PRR16, DMPK, CYTL1, IL18RAP, S100A3, GUCA1B, FAM219A, DNAI1, M1AP, ACP7, AIDA, ZRSR2, MARCHF3,
GSTM4, SNAPIN, IQCC, TLE2, SPPL2A, GAB3, CDH5, RAB3C, CDH18, ACSL6, NDUFA2, SYTL1, ILF3, AANAT, OPN4, TBL3, IGSF10, GIGYF1, TMEM225, DAGLB, ALG6, TSPAN32, TINAGL1, CBLL1, SLC30A1,
ATOSA, MSMB, CDK5R2, FNBP4, DDI1, PLD2, DISC1, VCPKMT, CFAP61, PRRT1B, SUCO, GSTP1, UBASH3B, NEIL2, GADD45B, ATP11A, IRAK1, TCF21, SLC27A6, UBA3, CYBB, SYCP2, HSPBP1, LONRF2, VIM,
CRYGB, ATP6V1C1, DGKE, CAPN2, HCAR1, KCNJ1, GLMN, IQCN, PLEKHG5, AQP11, INHA, ARL4D, TMEM92, VRK3, COX16, CKS1B, SPAG4, RAB1A, MT4, PRDX1, GPR137C, TTC1, DNAL4, S100B, PLA2G3,
USP32, TRAPPC2, OFD1, USP20, KLHL18, TRAPPC6A, BLOC1S3, CMTM6, SLC38A8, ADCK2, ARTN, GLRX5, CDSN, AHSA1, GSPT2, DQX1, GORASP1, TTC21A, PLK4, ERLN, RRP7A, CELA1, CIMAP1A, MYG1, CYLC1,
GPR149, TNKS2, KBTBD4, NDUFS3, PPP6R1, HIPK1, CNTN4, PCK2, POMC, GRB2, REC114, XRN1, TOR4A, ANKS3, DNAAF8, DAPP1, MORF4L2, PCBP2, CARHSP1, LEAP2, SLC24A5, ITGAX, FABP6, HS3ST3B1, REM1,
DNMBP, MKRN2OS, NICOL1, HYKK, ADCY9, ABCB10, APCDD1, MED12, CCDC78, LRRK2, ANGPTL8, TIMP3, HSPD1, HSPE1, DCDC2B, LACTBL1, NOTCH1, HTRA4, SAP30, GPR25, NFU1, ZNF385C, CUX1, TNIP2, RAB3D,
PTN, UBE2D3, DNAJB11, RYR2, TMEM255B, TALDO1, CREB3L2, APOA1, RASSF8, NIPSNAP2, MSX1, IBTK, GIPR, ALKBH7, SLC68A1, MMP14, HNRNPC, CIB4, P4HTM, UBE2J2, HFE, KSR1, RNF139, STOX1, GNAT1,
DENND1B, CCDC154, TSEN34, JSRP1, CDC25B, CCDC87, ATP2A2, ASAP1, RXFP4, AZIN2, PACSIN1, TRPA1, MOXD1, TTL, PDE6C, NCAPG, COLEC12, JMJD8, CHAC1, SLC7A8, FGF4, MYO18B, ITGA5, AP3M1, TIPE3,
MYH15, MINAR2, HPS1, UBA52, PCDHB15, UQCRB, PLA2G12A, ACP4, FAM227A, RAB43, MZB1, ADCYAP1, PON3, ABCB1, MAPK1IP1L, AP2S1, KRT24, ARHGEF10L, DNAAF6, VAV2, WASF2, MRGPRF, STEAP1B, ZNF174, PDAP1,
BCO2, MRLN, SOCS5, MUS81, TEX55, MYMK, GDF10, TBX21, SH2D4B, ADGRE5, GOLM2, SPATS1, MMRN2, KLHL10, SOX9, TFDP2, ATXN2L, BPNT2, SPMIP1, THAP1, KRT1, CS, ERC2, EIF5, TBC1D17,
AKT1S1, CPNE6, PSMC3IP, PIWIL4, RPL22L1, CTAGE9, DDI2, SPRY4, CHST4, ATCAY, PTPRN2, RGCC, ADAM9, CDK20, ITPR2, B3GALT5, XAF1, KIAA1210, OTUD6B, ZNF219, ADAMTS10, DAPK3, LY6G6C, ZNF286A, TSR1,
SACK1B, ANTXRL, CRCP, ASL, GNB3, PRSS12, RAB39B, DNAJC3, SPMIP8, MAP9, LALBA, ZNF358, OR10K1, TACR1, CCDC179, GIMAP8, PCDH15, TMCC2, RRAD, FBXO43, TSBP1, RNF152, TRAF6, SLC39A11, SYT8,
ENTREP3, TMEM270, GDPD5, DCX, VGLL4, OR5AR1, NUTF2, CCT2, UBE2S, PDE6B, SACK1H, TTC39A, PELO, RASSF7, CD8B2, RPS6KA2, TSC22D2, ARSA, RGS14, GAST, SP8, KCNK15, MARCHF6, ITGB1, KCNK2,
ZNF18, TBC1D15, SIGLEC15, PTPRS, LAIR1, MINPP1, CDH23, MALRD1, RPS6KB1, MAFF, MSL1, DDB1, EPHX1, ACCS, COL6A5, ARRDC4, CCDC158, PRPH2, MIOS, SMIM19, SLC20A2, MROH2B, COG1, NFRKB, HILPDA,
SCN4A, DLC1, VPS18, PADI6, MAPK9, ACTL7A, MAPK3, NDST2, CRELD1, METTL27, CYP2A7, UVSSA, ALG8, KBTBD3, DPH2, ECM1, PLXNA3, PRODH2, ACOD1, EIF4E2, VMA21, NOMO3, KCNT1, SCAF8, ERMARD,
PTH1R, UTP25, MPIG6B, PMP22, CFAP54, LDHB, ZNF593, MAP4K2, NPY4R2, VAT1, GLYAT, GAN, KIF4A, GNAT2, SNAP47, CRACR2B, MTHFD1L, PDIA6, TF, CELF2, CA12, CRYBB3, CALML4, CCDC85C, RDH5,
ZNF850, PGAM5, NPPA, BCL2L12, KCNA10, TGFB3, GOLIM4, BUB1, ARMH2, CNBD2, SCAND1, MAN2B1, SLCO6A1, SEMA3G, REG1A, INPP5A, TRAPPC3, NFATC2, DEFB4B, CCSER2, LGALS1, G6PC1, KRTAP11-1, SLC36A3, TBCEL,
HDAC8, H3-4, AHNAK, KRT36, GLRA1, XKRX, POLL, FBXO17, UBN2, KLHL1, DNAJA3, VASN, PMS2, AIMP2, PIWIL1, PAM16, SYNGR3, GTPBP2, RORA, ATP5MGL, GSE1, BBS12, MRM1, SPACA7, RBMS3,
IL22RA2, MS4A18, ANKRD13A, CA14, PCDHGC5, HOMER3, OR51B6, TNFSF12, CD27, FCRLB, CDCA3, USP5, UBE2U, ZNF329, MGMT, H2BC14, MGME1, AP3B2, PAG1, GRAMD2B, GYS1, PCDHB6, PIAS1, SERPINA6, TMEM184A,
CAMKK2, NLRX1, NEDD4L, TTI1, RPRD1B, FAM234A, MTA2, OR52P1, ZC3H18, FAM53A, LPO, CATSPERB, SYCE1, RCBTB1, COPZ1, BLM, ESCO1, ZDHHC14, AKR1A1, IL18R1, AKAP1, FMN1, NKX2-8, GADD45A, UBA5,
ACAD11, RUBCNL, PARP3, MIPEP, ZNF827, DDX46, CCL5, ARL8A, DCXR, CLIC4, RAB11FIP5, PNPLA1, PABIR2, RNF112, MAST4, LYPD1, GARIN1B, POFUT4, DHH, SUCLA2, UBAP2, GPC1, MCAM, MILR1, CD4,
P2RY2, FAM120B, SMUG1, KNG1, D2HGDH, JPT2, SCD, VBP1, RUSF1, HEXA, RIC8A, PRPS2, SMIM1, OR8D1, PTTG1IP, RBM33-DT, PTGDS, ABHD1, GET1, HEY2, ARAP3, TTLL4, SNCB, SIGLEC9, PRRG4,
G6PC2, CCDC182, HS6ST2, CAPN3, RNASET2, NRSN2, ARHGEF19, HINT2, ZNF445, TGM6, BTC, YIPF4, GNG13, SPATS2, NEIL1, GADL1, ZNRF4, SCYL3, NXPH3, NMNAT2, DEFB128, SNAP29, BMP10, PI4KA, LDB3,
MGARP, ING4, MTMR14, MDC1, HACD4, TFDP1, STT3A, THAP3, DEFB119, URAD, KCNJ11, MIMS2, MPP7, FGFR3, RNF133, MED21, MRGPRG, FAM50B, SOAT1, PRKD2, CHST13, CBY1, VDAC2, MMP7, SIDT2,
CYP1A1, LDHD, TAFA3, NDC1, USP19, TIGAR, STC1, BBX, TTC7A, CBFA2T3, MEF2B, BORCS8, COL5A2, CDKN3, PPP4R4, DPPA3, MIER2, WDR72, MTCH1, C5AR2, SLC9A7, MYOD1, ZFYVE21, DNM2, NEURL3,
GPR87, RALYL, CCDC170, GNB1L, LINC02610, RIIAD1, NDUFV1, GRM7, TUB, G3BP1, PDPN, ANKLE2, OR51V1, SYNDIG1, PROB1, JADE1, GAMT, ENTPD2, LYNX1, KLHDC7A, ART3, CDCP1, DNAJB1, IQCF6, TECR,
PCYT1B, ZNF24, DHCR7, BTBD6, OR52L1, DYDC2, WAPL, CTSA, KCNA6, IRF5, DDIT3, ERICH3, TOMM20, IL36B, OR14A2, PARP1, SDAD1, TAF4, PELI3, TEX2, CCL23, FGF18, USP7, CCN6, ZXDC,
RNF168, TMED4, SLC25A35, ATP8A1, GREM2, UAP1L1, SDHB, UBLCP1, KDM6A, ELMOD3, RETSAT, ADGRG2, LHCGR, TCP10L, SMG9, TREM2, SPRR4, PATL2, MEX3B, SHISA2, PTK7, NPFF, LDAH, POU2AF2, NEK1,
ATL3, PDE7B, FLII, KRTAP26-1, LURAP1L, LY6E, KIF17, SH2D5, SH3BGRL2, PPP1R12B, PDLIM2, ZYG11A, LGSN, SMARCD2, SMTNL2, CLASP1, DUSP10, C1QA, LAMC2, OR2V2, FKBP8, PRDM14, FLT3, THOP1, STRIT1,
NRGN, NUP214, LYPD3, TIMD4, ZBTB16, KIRREL1, CFAP300, PHF20L1, MAP2K3, ADORA2B, IGSF9, MRPL24, TJAP1, SPSB3, TREX1, UNG, CCNC, NKAIN1, FBL, SNAPC2, NDC80, NRXN2, THTPA, WDFY4, GRID1
